Organism: Mus musculus
Source: miEAA, miRTarBase mature

microRNAs (4):
- mmu-miR-434-3p
- mmu-miR-3066-5p
- mmu-miR-1933-3p
- mmu-miR-453

microRNA set: Prc1
